# PC(22:5(7Z,10Z,13Z,16Z,19Z)/22:5(4Z,7Z,10Z,13Z,16Z))

Organism: Homo sapiens
Source: Harmonizome dataset HMDB Metabolites of Enzymes
Set type: metabolite
Association: protein-metabolite associations by manual literature curation
Measurement: association by literature curation

Genes (77):
PLA2G4E, PLA2G15, LPCAT3, PLSCR5, PLA2G12A, PLD1, PTDSS1, PLSCR2, LPCAT2, LRAT, ATP8A1, PITPNA, PLA2G2F, PLCD3, PNPLA6, PLA2G4B, PLA2G10, PLSCR3, LPCAT1, PEBP1, ATP10B, ATP11A, PCYT1A, ATP10A, PLA2G1B,
PCTP, PLA2G5, LCAT, ABCB4, PLA2G4A, ATP8A2, PLA2G6, BDH1, ATP8B4, PITPNM2, PEMT, PLA2G4C, ATP8B1, CEPT1, PLA2G3, PLB1, PLA2G2D, SGMS1, PLSCR1, PLA2G4F, PLA2G4D, PLA2G2E, ATP11B, LYPLA2, ATP11C,
PLD6, SGMS2, PITPNB, LYPLA1, CHKA, ATP8B2, PCYT1B, PLD2, ATP9A, PLA2G2C, PLSCR4, PLA2G12B, SCGB1A1, PLA2G2A, CHPT1, PLD3, ATP8B3, ATP10D, ARFGAP1, PLD4, PLTP, MOGAT2, APOA5, CLC, PEBP4,
PITPNM3, PITPNM1

Link: http://www.hmdb.ca/metabolites/HMDB08713
